Transcription factor: ZNF792 (zinc finger protein 792)
Species: Homo sapiens
Database: ChEA3 tissue library, cervix
Content: genes co-expressed with the factor in samples of this tissue

Co-expressed genes (300):
RPSAP6, TRIM67, GAPDHP68, RP11-475E11.9, FOXJ1, HMGN1P16, ATP5MC2P4, RP11-1021N1.1, HABP2, OR2A2, ZNF683, DNAJB5P1, RP11-638L3.4, RNF5P1, KRT18P36, BCLAF1P2, RP11-788M5.3, CT45A9, CT45A8, MYADML, CBX3P9, RP1-203P18.1, HMGB3P24, IRX2, PDILT,
ZNF385D, ASPRV1, RPL7AP66, MTX1LP, GNRHR2P1, RP11-820K3.2, HTATSF1P1, RP11-350G24.2, NUDT4B, NUDT4P2, SIX3, RP5-928E24.4, AC091493.1, ADRB1, CTD-2062F14.2, GLRA1, F8A2, GLDN, AC005086.2, RPS2P45, TBR1, GNG3, RPS3AP46, PAK5, LRRC4C,
ADAMTS18, GRIA4, CD3G, CTD-2521M24.13, TPI1P1, ABC13-48559800H2.1, LLNLF-187D8.1, SLC26A4, USF1, MYO3B, GCM1, ITGAD, SERAC1, AC008686.1, OPRK1, SPATA4, CELF5, USP27X, CALHM1, ADAM5, AC083899.1, PPIL6, SHROOM1, GDF5, ENPP1,
CPEB1, ZNF66, ZNF286B, KLK2, GPM6B, DCLRE1C, ARHGAP44, RP11-325O24.5, SHANK1, UBTFL11, RP11-717K11.2, CACNA1E, KLHDC1, KLK7, RP11-266L9.1, SLC25A48, NIFKP4, SYCE1L, KCNMB4, RP11-29H23.5, CDKL1, EMCN, PMF1-BGLAP, IPO8P1, CCL26,
DOK2, FBXL17, SLC22A2, CTD-3105H18.18, PAX5, ANKRD13D, FKBP9P1, CACNA1D, NKX3-1, MIGA1, ELAVL3, IL1RAPL1, NOVA1, RND2, MEMO1, MED15P9, TCEANC, AC002310.17, ABC7-42418200C9.1, FAM234B, ZNF284, PSG2, RP11-362F19.2, RP4-569D19.5, AMER3,
BTBD7P1, MIR9-1HG, KLHL30, GPR35, FOXB1, GNPTAB, ZNF333, POU2F3, NOVA2, HNF1B, MS4A4E, KCNT1, CTD-2165H16.3, ITPRIPL1, MS4A10, AFMID, PPARA, PDE11A, PPIAL4G, LRRC19, ICA1L, DPP6, AC013470.6, LRRC37A, LMO3,
MSX1, CDH7, RP11-483G21.3, KBTBD7, LYPD4, HMGN1P14, ZNF483, TSPOAP1, DPF3, FAM124A, RP11-154D6.2, FAM27E3, RP11-288C17.1, FAM76A, SYCP3, AC074141.3, CT55, CDH4, PRR15L, RP11-349N19.2, NEUROD1, RAB12, MUC17, PIGX, BAG4,
AC000367.1, DAPL1, STK31, FAM110D, AC004386.4, ANKS4B, ZSWIM1, RIMKLBP1, RND1, GPLD1, ZNF514, RHD, RIPPLY3, RP1-34L19.1, FOXP2, SARDH, POPDC2, MAST3, ODAD3, TNNC1, ANK3, RP11-24B13.2, SRGAP2B, KB-1980E6.2, NTNG2,
CEBPZOS, CH507-9B2.1, CNGB1, ASGR1, METTL16, FAM184B, RNF122, DNAH2, U2AF1L4, FILIP1, ZSCAN4, FAM149A, CTC1, SLC35G5, RP11-345J4.3, ZBTB20, MOGAT3, CACNA1A, KLHL34, BROX, SPMIP5, ZC2HC1C, SLC36A3, SH3GL3, RP5-994D16.11,
ATP8A2, C9orf78, GBP1P1, SCUBE1, DAW1, RP11-451G4.2, LIN52, WBP2NL, ADCY9, CCNDBP1, ZNF578, EMX2, ZNF570, CFAP157, CELF4, SFI1, SLC60A2P1, CNDP1, RP11-628J14.1, FGF8, DOK7, SHOX, BTN3A2, ZNF775, PPIE,
RP11-484L7.1, HNF4A, TTLL5, SUMO4, TFAP4, ZNF688, PCNX2, MDGA2, RNASEH1, OR8B7P, DCAKD, EIF4BP7, PER2, RP11-680E19.1, PPM1N, VAMP2, GFAP, OTUD7A, BPNT1, SLITRK4, CDC42SE1, MIXL1, CCNC, ERBB3, CNR2,
SCRG1, SLC25A42, TIPE1, SAMD12, DOK1, CDH9, TLK1, GSG1L, PRCP, PIP5K1B, SLC18A1, TRIM72, COMP, DHRS1, ELOVL6, RBM43, ALG14, KXD1, EFR3B, CD180, DLX6, TPSB2, TRPM8, PCDHGB6, RSPH10B2
